HMOX1
Homo sapiens, Enrichr library BioPlex 2017

Set type: proteins that physically interact with the named protein or belong to its complex
Resource: http://bioplex.hms.harvard.edu/

Genes (15):
STIM2, ADAM33, LRRC27, SRPRB, TEX264, CDK15, HLA-C, C5AR2, TBC1D22B, UGT8, SLC39A8, DDX19B, PCDHAC2, ADGRE5, CDC20B
